Organism: Bos taurus
Source: Gene Ontology annotations
Aspect: biological process
Evidence codes: IBA biological aspect of ancestor; IEA electronic annotation; ISS sequence or structural similarity

Genes annotated directly (2):
- GAMT (guanidinoacetate N-methyltransferase): involved in, IBA; IEA
- GATM (glycine amidinotransferase): involved in, ISS; IBA; IEA

GO term: creatine biosynthetic process
The chemical reactions and pathways resulting in the formation of creatine, N-[amino(imino)methyl]-N-methylglycine. Creatine is formed by a process beginning with amidino group transfer from L-arginine to glycine to form guanidinoacetate, followed by methyl group transfer from S-adenosyl-L-methionine to guanidinoacetate; it is then is phosphorylated to form a pool that stores high energy phosphate for the replenishment of ATP during periods of high, or fluctuating energy demand. In animals, most creatine is transported to and used in muscle.
Identifier: GO:0006601
Synonyms: creatine anabolism; creatine biosynthesis; creatine formation; creatine synthesis
Parent terms: is a creatine metabolic process; is a modified amino acid biosynthetic process; is a monocarboxylic acid biosynthetic process
